# phosphoenolpyruvate carboxykinase activity

Organism: Candida dubliniensis CD36
Source: Gene Ontology annotations
Aspect: molecular function
Evidence codes: IEA electronic annotation

Catalysis of the reaction: phosphate + oxaloacetate = phosphoenolpyruvate + CO2 + other reaction products.

Genes annotated directly (1):
- PCK1 (phosphoenolpyruvate carboxykinase): enables, IEA

Identifier: GO:0004611
Parent terms: is a carboxy-lyase activity
